Organism: Homo sapiens
Source: ChEA3 tissue library, heart
Content: genes co-expressed with the factor in samples of this tissue

Co-expressed genes (300):
TMEM256-PLSCR3, KCTD11, RUNX2, IGFBP7, FOXC2, AL589743.1, RP1-152L7.5, DUX4L50, OS9, TK2, POLD4, BET1L, AC023908.1, LINC03124, ERMAP, RPS18P9, CTA-963H5.5, MMP24OS, DBH, IL21R, EOLA2, NTF3, PCED1B, MGAT2, OGFOD2,
INCA1, ZFP41, PLA2G15, ZNF341, LARP6, CCDC74A, ATG101, KTI12, SEC22B, NPIPB15, LMOD1, RNF185, MED27, ARHGEF25, RASA4CP, ZBTB45, WFIKKN2, KCNK15, ANXA4, CD27, L3HYPDH, POMT1, CH17-13I23.3, CHMP6, AP003419.11,
CBR3, LMO7DN, FTH1P8, ZSWIM9, THTPA, BRD3OS, CTC-281F24.5, NUTF2P2, ALKBH6, RAB1B, DUXAP9, ABHD16A, AC093724.2, SLC50A1, NAA60, MFAP3L, HSD17B6, RNF166, CFAP410, ZBTB45P2, TMEM102, POFUT1, WDR81, SPDYE12, KIF9,
KRT16, CAPN5, ZSWIM8, SCN2A, FSIP1, PABPC1P4, ZNF860, SELENON, CENPBD1P, OVCA2, SLC25A1P5, LRRC32, WHR1, YPEL3, HEXA, NT5C1B, FOXL1, FLG, RP11-65B7.2, CCPG1, TSTD3P, KDM8, ANKRD13C-DT, FAM91A1, RP11-903H12.5,
ZMYND10, C10orf143, RAET1G, C6orf47, MBLAC1, TMEM44, UCHL3, CDK3, FAM27B, DUXAP8, FGF14, RP11-108M9.5, ADAM21, RP11-611O2.3, BPI, FADD, NOMO2, IL12A, PSCA, EXO5, ARL2BP, TZMP1, RP11-727A23.1, MMP12, NBEAP3,
CHSY3, ANKRD6, FAM182B, IFNAR2, PLCH2, CYP2U1, RP11-848P1.9, LA16C-306E5.2, CSPG4, MDP1, RP11-274B21.12, DLGAP4, FAM86EP, KRT18P34, MED11, CYP4F35P, ALX3, FBXW10B, TCAF2P1, CLEC18C, ARMH1, AC244489.1, AC108938.5, BMP8A, HCG9P5,
ZNF205, SCN3A, H3-7, TMEM191A, FAM86HP, FUT4, PTCHD3P1, NBPF3, RP11-822E23.6, ST6GALNAC6, SLX1A, FAM231D, RP1-34B20.4, NEURL4, RPS9P1, FAM86FP, DENND2B, LSM1, OR2A20P, LA16C-60H5.7, CICP16, PFN1P6, GPAA1P1, ORAI3, PPIEL,
RP11-611L7.2, SULT1A3, TMEM42, ADIRF, RASA4DP, EEF2KMT, ILK, GABARAP, SERGEF, ZNF337, OR7E28P, TRPV2, NOL12, GJB5, LGALS9, RP11-419C5.2, CTTNBP2NL, FAM187A, RITA1, RP11-453E17.3, NME2, PRR34, BAHD1, MED18, RP11-467J12.4,
DNAAF19, RHBDL2, TP53TG3D, C1QTNF9B, BEST4, ZBTB45P1, ZCCHC18, AC025335.1, UBE2U, RPS4XP16, CLDN14, TRIM58, CYP2E1, SLC25A52, FTCDNL1, H2BP1, CCDC32, RPL23AP87, MRPL36, MRPS31P4, NINJ2, AC145212.1, IDS, RP3-461F17.3, KRTAP5-2,
GS1-259H13.13, TRIM29, TRHDE, AC010547.9, VPS11, H1-12P, POLDIP2, SLC30A5, RBFA, MAFIP, RAB44, LINC02881, RP11-113D6.10, RPL23AP53, SULT1A2, SUGT1P1, ROPN1L, RP11-104G3.2, AC068279.3, TRIOBP, RP11-261C10.7, STRIP1, RP11-10K17.3, NRXN2, NXF3,
HLA-K, RP11-403F21.4, GBGT1, RP11-134G8.6, OR8T1P, PODN, AGAP10P, UBXN8, NUPR2, RP11-456N14.6, ANG, OSTN, CTD-2575K13.6, TGFBR3L, SULT1A4, NUDT14, CCDC192, GFER, TMEM35B, ATE1OSP, RP11-145E5.5, GPS2, SLC9C2, CATSPERE, CFAP99,
RNASE4, CYP27B1, FAM86C1P, PIGBOS1, RP11-27I1.4, PINK1, RP11-475I24.9, CALHM6, DAGLA, RP11-55J15.2, RP11-274B21.13, ZNF174, CTD-2574D22.6, RP13-512J5.1, TMED6, ZNF23, AP000347.4, SLC25A51, AGAP14P, ENO4, TIRAP, CHCHD5, ZNF137P, RPSAP41, MTX1

Transcription factor: FOXS1 (forkhead box S1)
